GO term: regulation of lysosome organization
Species: Homo sapiens
Database: Gene Ontology annotations
Description: Any process that modulates the frequency, rate or extent of lysosome organization.
Identifier: GO:1905671
Synonyms: regulation of lysosome organisation
Parent terms: is a regulation of vacuole organization
Regulates: regulates lysosome organization
Child terms with annotated genes: negative regulation of lysosome organization (4); positive regulation of lysosome organization (6)
Aspect: biological process
Evidence codes: IDA direct assay; IMP mutant phenotype; TAS traceable author statement

Genes annotated directly (4):
- SCARB2 (scavenger receptor class B member 2): involved in, TAS PMID:12356916
- TFEB (transcription factor EB): involved in, IDA PMID:22692423; IDA (part of antibacterial innate immune response) PMID:35662396
- LAPTM4B (lysosomal protein transmembrane 4 beta): involved in, IMP PMID:26280656
- MTOR (mechanistic target of rapamycin kinase): involved in, IDA PMID:22692423

Further genes annotated to more specific terms (9):
BECN1 FLCN FNIP1 GABARAP GRN IRGM MCOLN1 PPP3CB STING1
